DPP3
Homo sapiens, miEAA, miRTarBase mature

microRNAs (3):
hsa-miR-1296-5p hsa-miR-320a-3p hsa-miR-615-3p
